Organism: Homo sapiens
Source: Harmonizome dataset PFOCR Pathway Figure Associations 2023
Set type: pathway

Genes (13):
- CCL5 (C-C motif chemokine ligand 5)
- CCR7 (C-C motif chemokine receptor 7)
- CD44 (CD44 molecule (IN blood group))
- IRAK1 (interleukin 1 receptor associated kinase 1)
- IRAK2 (interleukin 1 receptor associated kinase 2)
- IRAK4 (interleukin 1 receptor associated kinase 4)
- IRF7 (interferon regulatory factor 7)
- ISG15 (ISG15 ubiquitin like modifier)
- SOD2 (superoxide dismutase 2)
- STAT4 (signal transducer and activator of transcription 4)
- TLR7 (toll like receptor 7)
- TRAF1 (TNF receptor associated factor 1)
- TYK2 (tyrosine kinase 2)

Gene list: PMC2175514__F5
Transcription regulatory network indicates utilization of various transcription factors following activation of TLR7 (Pathway Figure Optical Character Recognition, )
Study: PMC2175514
Link: https://pfocr.wikipathways.org/figures/PMC2175514__F5.html
